# beta-tubulin binding

Organism: Xenopus tropicalis
Source: Gene Ontology annotations
Aspect: molecular function
Evidence codes: IBA biological aspect of ancestor; IEA electronic annotation; ISS sequence or structural similarity

Binding to the microtubule constituent protein beta-tubulin.

Genes annotated directly (6):
- dnai7 (dynein axonemal intermediate chain 7): enables, IBA
- tbca (tubulin folding cofactor A): enables, IEA
- vapb (VAMP (vesicle-associated membrane protein)-associated protein B and C): enables, ISS
- spast (spastin): enables, ISS
- tbcd (tubulin folding cofactor D): enables, IEA; IBA
- ift74 (intraflagellar transport 74): enables, IEA; IBA

Identifier: GO:0048487
Synonyms: beta tubulin binding
Parent terms: is a tubulin binding
